Organism: Schizosaccharomyces pombe
Source: PomBase single-locus phenotype annotations

Genes whose perturbation gives this phenotype (22):
- cdc42 (Rho family GTPase Cdc42): cdc42-G12V (amino_acid_mutation, Overexpression, Western blot assay) PMID:20164182
- cfr1 (CHS5-like protein Cfr1): cfr1delta (deletion, Western blot assay) PMID:39540318
- cgs1 (cAMP-dependent protein kinase regulatory subunit Cgs1): cgs1delta (deletion, Western blot assay) PMID:38598031
- gad8 (serine/threonine protein kinase (AGC family) Gad8): gad8-K263C (amino_acid_mutation, Not assayed or wild type, Western blot assay) PMID:33137119
- mak2 (phosphorelay sensor kinase Mak2): mak2delta (deletion, Western blot assay) PMID:20919928; mak2-deltagafpas (partial_amino_acid_deletion, Not assayed or wild type, Western blot assay) PMID:20919928
- mcs4 (response regulator Mcs4): mcs4-D412N (amino_acid_mutation, Not assayed or wild type, Western blot assay) PMID:11179424
- mpr1 (histidine-containing response regulator phosphotransferase Mpr1): mpr1delta (deletion, Western blot assay) PMID:10749922; mpr1-H221Q (amino_acid_mutation, Not assayed or wild type, Western blot assay) PMID:10749922
- nem1 (Nem1-Spo7 phosphatase complex catalytic subunit Nem1): nem1delta (deletion, Western blot assay) PMID:39540318
- pom1 (DYRK family cell polarity protein kinase Pom1): pom1+ (wild_type, Overexpression, Western blot assay) PMID:20164182; pom1delta (deletion, Western blot assay) PMID:20164182
- pps1 (CDP-diacylglycerol-serine O-phosphatidyltransferase Pps1): pps1delta (deletion, Western blot assay) PMID:38598031
- ptc4 (mitochondrial serine/threonine protein phosphatase PP2C catalytic subunit Ptc4): ptc4delta (deletion, Western blot assay) PMID:22139357
- rga2 (putative Rho-type GTPase-activating protein Rga2): rga2delta (deletion, Western blot assay) PMID:18793338
- rga4 (Rho-type GTPase-activating protein Rga4): rga4delta (deletion, Western blot assay) PMID:20164182
- rga7 (Rho-type GTPase-activating protein Rga7): rga7delta (deletion, Western blot assay) PMID:20164182
- rgf3 (RhoGEF for Rho1, Rgf3): ehs2-1 (amino_acid_mutation, Not assayed or wild type, Western blot assay) PMID:19037094
- sin1 (MAP kinase-interacting protein Sin1): sin1delta (deletion, Western blot assay) PMID:18235227; sin1delta (deletion, cell growth assay) PMID:10428959
- spk1 (MAP kinase Spk1): spk1delta (deletion, Western blot assay) PMID:9135147
- srk1 (MAPK-activated protein kinase Srk1): srk1delta (deletion, Western blot assay) PMID:12080074; srk1+ (wild_type, Overexpression, Western blot assay) PMID:12080074
- tdh1 (glyceraldehyde-3-phosphate dehydrogenase Tdh1): tdh1delta (deletion, cell growth assay) PMID:18406331
- tor1 (TORC2 serine/threonine protein kinase Tor1): tor1delta (deletion, Western blot assay) PMID:18235227
- tor2 (TORC1 serine/threonine protein kinase Tor2): tor2-L1310P (amino_acid_mutation, Not assayed or wild type, Western blot assay) PMID:20144990
- wis1 (mitogen-activated protein kinase kinase Wis1): wis1delta (deletion, Western blot assay) PMID:9135147

Phenotype: normal protein phosphorylation during cellular response to salt stress
A cellular process phenotype observed in the vegetative growth phase of the life cycle in which the phosphorylation of one or more specific proteins is normal (i.e. indistinguishable from wild type) during a cellular response to salt stress.
Identifier: FYPO:0001266
Synonyms: normal protein phosphorylation during cellular response to salt stress during vegetative growth
Parent terms: is a normal protein phosphorylation during vegetative growth
